Organism: Homo sapiens
Source: Harmonizome dataset COMPARTMENTS Text-mining Protein Localization Evidence Scores
Set type: cellular component
Association: protein-cellular component associations from automated text-mining of biomedical literature
Measurement: association by text-mining

Genes (36):
ASB10, BHMT, ATG4D, RPL28, ATG4A, IK, GABARAPL2, MCOLN1, ATG4C, GBP1, ALS2, M6PR, ATG4B, PGRMC1, TSN, HDAC6, TPPP, LGMN, HCFC1, IGF2R, NPC1, LAMP1, CISH, GABARAP, GLB1,
GCG, VAMP3, CA3, MAP4, RAB8A, RAB1A, RAB27A, MAP2, MAPT, HLA-B, ATG5

Set: amphisome
An autophagic vacuole formed upon fusion between autophagosomes and endosomes. (Gene Ontology, GO_0044753)
